PROCATEROL
Homo sapiens, DSigDB

Evidence: ChEMBL activity

Targets (3):
- CYP2C9 (cytochrome P450 family 2 subfamily C member 9): AC50 12589.2 nM; Potency 12589.3 nM
- CYP2C19 (cytochrome P450 family 2 subfamily C member 19): Potency 12589.3 nM; AC50 12589.2 nM
- TSHR (thyroid stimulating hormone receptor): Potency 12.6 nM
